Disease: spondylocostal dysostosis 1
Species: Homo sapiens
Database: Alliance of Genome Resources disease annotations
Description: A spondylocostal dysostosis that has material basis in homozygous or compound heterozygous mutation in the DLL3 gene on chromosome 19q13.2.
Identifier: DOID:0112365
Synonyms: autosomal recessive spondylocostal dysostosis 1; costovertebral dysplasia; DLL3-related condition; DLL3-related disorder; Jarcho-Levin syndrome; SCDO1
Parent terms: is a syndrome; is a Spondylocostal Dysostosis, Autosomal Recessive; is a Multiple Abnormalities; is a Diaphragmatic Hernia
Evidence codes: IAGP association of genotype and phenotype; IEA electronic annotation

Associated genes (1):
- DLL3 (delta like canonical Notch ligand 3): implicated via orthology, IEA based on Dll3 (Mmu) | implicated, IAGP
